Organism: Mus musculus
Source: miEAA, NPInter mature

microRNAs (7):
mmu-miR-199a-5p, mmu-miR-384-3p, mmu-miR-183-5p, mmu-miR-30b-5p, mmu-miR-7a-5p, mmu-miR-199b-5p, mmu-miR-30a-5p

microRNA set: NONMMUG016646
